# DDX10

Organism: Homo sapiens
Source: Enrichr library BioPlex 2017
Set type: proteins that physically interact with the named protein or belong to its complex
Resource: http://bioplex.hms.harvard.edu/

Genes (17):
BYSL, CDX1, DGCR8, FGF8, H1-4, H1-6, NOL12, NOP53, RBM34, RPL18, RPL18A, RPL30, RPL37A, SRFBP1, WDR46, ZC3HAV1, ZNF2
